# farnesyl diphosphate catabolic process (GO:0045339)

Organism: Homo sapiens
Source: miEAA, GO Annotations indirect mature

microRNAs (4):
hsa-miR-455-3p, hsa-miR-5584-3p, hsa-miR-198, hsa-miR-526b-5p
